Organism: Homo sapiens
Source: Harmonizome dataset CTD Gene-Chemical Interactions
Set type: chemical
Association: gene-chemical associations by manual literature curation
Measurement: association by literature curation

Genes (18):
- FOS (Fos proto-oncogene, AP-1 transcription factor subunit)
- AMY1A (amylase alpha 1A)
- DRD1 (dopamine receptor D1)
- PVALB (parvalbumin)
- HTR6 (5-hydroxytryptamine receptor 6)
- ODC1 (ornithine decarboxylase 1)
- DRD2 (dopamine receptor D2)
- GDNF (glial cell derived neurotrophic factor)
- SLC22A2 (solute carrier family 22 member 2)
- DRD3 (dopamine receptor D3)
- GH1 (growth hormone 1)
- JUN (Jun proto-oncogene, AP-1 transcription factor subunit)
- CCK (cholecystokinin)
- SHH (sonic hedgehog signaling molecule)
- AVP (arginine vasopressin)
- PRL (prolactin)
- HTR1A (5-hydroxytryptamine receptor 1A)
- CCKBR (cholecystokinin B receptor)

Set: Apomorphine
Link: http://ctdbase.org/detail.go?type=chem&acc=D001058
